Organism: Homo sapiens
Source: Enrichr library Reactome Pathways 2024
Set type: genes taking part in a curated pathway
Resource: https://reactome.org/download-data

Genes (9):
BCL2 BCL2L1 PMAIP1 BAD BMF STAT3 BBC3 BID BCL2L11

Gene set: BH3-only Proteins Associate With And Inactivate Anti-Apoptotic BCL-2 Members
